adhesion
Homo sapiens, Harmonizome dataset GeneRIF Biological Term Annotations

Set type: biological term
Association: gene-biological term associations from literature-supported statements describing functions of genes
Measurement: association by literature curation

Genes (1169):
ABCB1, ABI1, ABI2, ABL1, ABL2, ACE, ACE2, ACER2, ACHE, ACKR3, ACTA1, ACTG1, ACTN1, ACTN4, ACTR2, ACTR3, ACVR2A, ACVRL1, ADAM10, ADAM12, ADAM15, ADAM17, ADAM22, ADAM28, ADAM8,
ADAM9, ADAMTS1, ADAMTS13, ADCYAP1, ADD1, ADGRD1, ADGRE2, ADGRE5, ADGRG1, ADGRG6, ADIPOQ, ADIPOR1, ADRM1, AFAP1, AFDN, AGAP2, AGER, AGO2, AGR2, AGT, AHCY, AHR, AHSG, AIMP1, AJAP1,
AJUBA, AKAP12, AKR1B1, AKR1B10, AKT1, AKT2, AKT3, ALCAM, ALOX15, ALOX5, AMER1, AMOT, ANG, ANGPT1, ANGPT2, ANGPTL3, ANGPTL4, ANK2, ANKRD28, ANPEP, ANTXR1, ANXA1, ANXA2, ANXA7, AOC1,
AOC3, APBB1IP, APC, APCS, APEX1, APOH, APP, APPL1, AQP1, AQP2, AQP3, AQP4, AR, ARAP2, ARF6, ARHGAP12, ARHGAP21, ARHGAP26, ARHGAP31, ARHGAP32, ARHGDIA, ARHGEF12, ARHGEF7, ASB2, ASS1,
ATG13, ATP12A, ATP2A2, ATP2A3, ATP4B, ATP5PF, ATP6V1F, AURKA, AURKB, AZU1, B4GALT1, BACE1, BAG3, BAX, BCAM, BCAR1, BCAR3, BCL2, BCL2L11, BCR, BGLAP, BGN, BIRC3, BMP2, BMX,
BOC, BRAF, BRS3, BSG, BST1, C1QBP, C3, C4BPB, CA9, CADM1, CADM3, CALCOCO2, CALD1, CAMK1D, CAMK2A, CAMP, CAP1, CAPN2, CASP3, CASP8, CASR, CASS4, CAV1, CBL, CCDC88A,
CCKBR, CCL11, CCL19, CCL2, CCL20, CCL21, CCL25, CCL4, CCL5, CCL8, CCN1, CCN2, CCN3, CCN4, CCND1, CCR2, CCR3, CCR5, CCR6, CCR7, CCR9, CD14, CD151, CD164, CD2,
CD209, CD226, CD24, CD244, CD274, CD302, CD34, CD36, CD4, CD40, CD40LG, CD44, CD46, CD47, CD48, CD55, CD58, CD5L, CD63, CD81, CD82, CD86, CD9, CD93, CD96,
CD99, CDC42, CDCP1, CDH1, CDH11, CDH13, CDH15, CDH16, CDH17, CDH2, CDH23, CDH3, CDH5, CDHR2, CDHR5, CDK4, CDK5, CDKN1A, CDKN1B, CDKN2A, CDON, CEACAM1, CEACAM5, CEACAM6, CEACAM8,
CEMIP, CFH, CFL1, CFLAR, CFTR, CHGA, CHI3L1, CHRM1, CHRNA5, CHRNA7, CKAP4, CLASP1, CLASP2, CLDN1, CLDN2, CLDN3, CLDN4, CLDN5, CLDN7, CLEC3A, CLEC4M, CLMP, CMA1, CNR2, CNTN1,
CNTN2, CNTNAP4, COL11A1, COL16A1, COL17A1, COL18A1, COL19A1, COL1A1, COL3A1, COL7A1, COMP, CORO1C, CP, CPB2, CRKL, CRP, CRTAM, CRYAB, CSE1L, CSF1, CSF1R, CSF2RB, CSF3, CSF3R, CSK,
CSNK1A1, CSNK1E, CSNK2A1, CTHRC1, CTNNA1, CTNNA3, CTNNAL1, CTNNB1, CTNND1, CTNND2, CTSH, CTSK, CTTN, CUL5, CX3CL1, CX3CR1, CXCL1, CXCL10, CXCL11, CXCL12, CXCL13, CXCL16, CXCL2, CXCL8, CXCR1,
CXCR2, CXCR3, CXCR4, CXCR6, CYBA, CYP19A1, CYSLTR1, CYTH1, CYTH2, CYTH3, CYTIP, DAB2, DAG1, DAPK3, DCC, DCN, DDR1, DDR2, DDX53, DEFB103B, DIAPH1, DIAPH3, DLC1, DLG1, DLG5,
DLK1, DLL1, DLL4, DMBT1, DMD, DNAJB6, DNM1, DNMT1, DOCK1, DOCK3, DPAGT1, DPP4, DPT, DPYSL3, DSC3, DSCAM, DSG1, DSG2, DSG3, DSP, DST, DUOXA1, DYSF, ECSCR, EDIL3,
EDN1, EDNRA, EDNRB, EFEMP1, EFNB1, EFNB2, EGF, EGFL7, EGFR, EGLN2, EIF3H, EIF4E, ELAVL1, ELMO2, ELN, ELP1, EMILIN1, EMP1, ENG, EP300, EPB41L3, EPCAM, EPHA2, EPHA4, EPHB1,
EPHB2, EPHB3, EPHB4, EPHB6, EPOR, ERBB2, ERG, ESR1, ESR2, ETV5, EZR, F11R, F12, F13A1, F2, F2R, F2RL1, F2RL2, F3, F5, F7, F8, F9, FAM107A, FAP,
FAS, FASLG, FBLIM1, FBLN5, FBN1, FCER2, FCGR1A, FCGR2B, FER, FERMT1, FERMT2, FERMT3, FES, FGA, FGB, FGD5, FGF2, FGF7, FGFR1, FGFR4, FGFRL1, FGG, FGR, FHL2, FLCN,
FLG, FLII, FLNA, FLOT2, FLT1, FLT4, FMNL1, FN1, FOCAD, FOS, FOXO1, FPR1, FPR2, FRAS1, FREM1, FSCN1, FTH1, FUCA2, FUT3, FUT5, FUT6, FUT7, FUT9, FYB1, FYN,
FZD4, GADD45A, GAL3ST2, GAST, GATA1, GATA2, GCNT1, GDF15, GDF9, GDNF, GFRA1, GIT1, GIT2, GJA1, GJB1, GLI1, GLP1R, GNA12, GNAI1, GNAQ, GNRH1, GNRH2, GP1BA, GP1BB, GP5,
GP6, GP9, GPBAR1, GPNMB, GPR4, GRB7, GRHL2, GRIA1, GSK3B, GSN, GSTA4, GSTP1, GZMB, HAS1, HAS2, HAVCR1, HBEGF, HCK, HDAC1, HDAC3, HDAC6, HEPACAM, HGF, HIF1A, HMGB1,
HMMR, HMOX1, HMOX2, HNRNPA1, HNRNPL, HNRNPM, HOXA10, HOXA4, HP, HPN, HPSE, HRAS, HRH1, HSF1, HSPA5, HSPB1, HSPD1, HSPG2, HTR1D, ICAM1, ICAM2, ICAM3, ICAM4, ICMT, ICOS,
ID1, IFNA2, IFNB1, IFNG, IGF1, IGF1R, IGF2BP1, IGF2BP2, IGFBP1, IGFBP2, IGFBP3, IGFBP5, IGFBP7, IGLON5, IKBKB, IL10, IL11, IL13, IL15, IL17A, IL18, IL1A, IL1B, IL2, IL24,
IL33, IL5, IL6, ILK, IMPG1, IMPG2, INHBA, INSR, IQGAP1, IQSEC1, IRF1, ITGA1, ITGA2, ITGA2B, ITGA3, ITGA4, ITGA5, ITGA6, ITGA8, ITGA9, ITGAL, ITGAM, ITGAV, ITGAX, ITGB1,
ITGB1BP1, ITGB2, ITGB3, ITGB4, ITGB5, ITGB7, ITLN1, JAG1, JAM2, JAM3, JUN, JUP, KAZN, KDR, KIF2A, KIF3A, KIR2DL1, KISS1, KIT, KITLG, KLF2, KLF4, KLK6, KLK7, KLRD1,
KMT2D, KNG1, KRAS, KRIT1, KRT19, KRT7, KRT8, KTN1, L1CAM, LAMA1, LAMA3, LAMA4, LAMA5, LAMB1, LAMB3, LAMC2, LAMP1, LARGE1, LARP6, LASP1, LCK, LCN2, LCP2, LEP, LGALS1,
LGALS3, LGALS3BP, LGALS7, LGALS8, LGALS9, LIF, LIFR, LIMA1, LIMS1, LIMS2, LIPG, LOX, LOXL2, LPAR1, LPP, LRP1, LRP1B, LRRC15, LRRC4C, LRRFIP1, LRSAM1, LTB4R2, LTBP2, LTBP4, LTF,
LUM, LYN, LYVE1, MADCAM1, MAGED1, MAGI3, MALT1, MAN2C1, MAP2K1, MAP3K1, MAP3K14, MAP3K2, MAP4K4, MAPK1, MAPK14, MAPK3, MAPK7, MAPK8, MAPK9, MAPRE3, MARCKS, MCAM, MDGA2, MECOM, MET,
MFAP2, MFGE8, MGAT5, MGAT5B, MIA, MIF, MINK1, MIP, MIR128-1, MIR128-2, MIR132, MIR134, MIR138-1, MIR141, MIR17HG, MIR195, MIR200A, MIR200B, MIR200C, MIR204, MIR21, MIR211, MIR29C, MIR320B1, MIR429,
MIR7-1, MIR7-2, MIR7-3, MITF, MME, MMP1, MMP13, MMP14, MMP2, MMP26, MMP7, MMP8, MMP9, MMRN1, MPZ, MPZL2, MRAS, MRC1, MSLN, MSN, MSR1, MTA1, MTDH, MTHFR, MTOR,
MUC1, MUC13, MUC16, MUC21, MUC3A, MUC5AC, MYC, MYD88, MYH9, MYL2, MYLK, MYO5A, MYO6, MYOC, NAPA, NCAM1, NCF1, NCK1, NCK2, NCKIPSD, NCOA3, NCR3, NDRG2, NDUFA13, NEBL,
NECTIN1, NECTIN2, NECTIN4, NEDD9, NES, NEU1, NEWENTRY, NF2, NFKB1, NFKBIA, NLGN3, NLGN4X, NME1, NOS2, NOS3, NOTCH1, NOX1, NOX4, NPPB, NR1H3, NR4A1, NRCAM, NRG1, NRP1, NRXN1,
NRXN3, NSD2, NT5E, NTM, NTN1, NTN4, NTNG1, NTRK2, NUAK1, NUCLEOLIN, NUPR1, OCIAD1, OCLN, OIT3, OLA1, OLFM4, OLR1, OPCML, OPTC, ORAI1, OSBPL3, OSCAR, OSTF1, P2RY1, P2RY12,
P2RY2, PAEP, PAK1, PAK4, PAK5, PAPPA, PARVA, PCDH10, PCDHGC3, PDCD1, PDCD1LG2, PDCD4, PDCD6IP, PDE3B, PDE4A, PDE4D, PDE9A, PDLIM2, PDPN, PEA15, PEAK1, PECAM1, PF4, PFN1, PHB1,
PHB2, PHF8, PIEZO1, PIK3CA, PIK3CG, PIP5K1B, PIP5K1C, PKD1, PKHD1, PKM, PKN1, PKP3, PKP4, PLA2G4A, PLA2G6, PLAAT4, PLAT, PLAU, PLAUR, PLCG1, PLD1, PLEC, PLG, PLPP3, PLSCR1,
PLXNB1, PML, PMP22, PNKD, PNPLA2, PODXL, POLDIP2, POMGNT1, POSTN, POU3F2, POU5F1, PPARA, PPARD, PPARG, PPBP, PPFIA4, PPIA, PPIB, PPL, PPP2CA, PPP2R2B, PPRC1, PQBP1, PRAM1, PREX1,
PRG4, PRKACA, PRKCA, PRKCB, PRKCD, PRKCE, PRKD1, PRKG1, PRNP, PROC, PROCR, PROK1, PROM1, PSEN1, PTAFR, PTEN, PTGER1, PTGER2, PTGER4, PTGS2, PTH1R, PTHLH, PTK2, PTK2B, PTK6,
PTP4A2, PTPN1, PTPN11, PTPN2, PTPN23, PTPRA, PTPRC, PTPRF, PTPRJ, PTPRK, PTPRT, PVR, PXN, QSOX1, RAB31, RAB35, RAB4A, RAB5A, RAC1, RAC2, RAC3, RACGAP1, RACK1, RADIL, RAP1A,
RAP1B, RAP1GAP, RAP1GDS1, RAPGEF2, RAPGEF3, RAPGEF6, RASA1, RASGRP1, RASGRP2, RASSF5, RB1, RB1CC1, RCAN1, RDX, RECK, RELA, RELN, RET, RETN, RGS1, RGS10, RHAG, RHOA, RHOB, RHOC,
RHOD, RHOJ, RLN1, RND3, RNF14, ROCK1, ROCK2, RORA, RP1, RPS19, RPS6KB1, RPS6KB2, RPSA, RRAS, RREB1, RRM1, RS1, RTN4, RTN4R, RTN4RL2, RXFP1, S100A11, S100A8, S100A9, S100P,
S100PBP, S1PR1, SAA1, SCARB1, SCN2B, SCN3B, SCRIB, SDC1, SDC2, SDC4, SDCBP, SDHB, SELE, SELL, SELP, SELPLG, SEMA3A, SEMA3C, SEMA3E, SEMA6B, SERPINB3, SERPINB5, SERPINC1, SERPINE1, SERPINF2,
SERPING1, SFTPD, SGCE, SGTA, SH2B3, SH2D1A, SH3KBP1, SIGLEC10, SIGLEC9, SIGMAR1, SIPA1, SIRPA, SKAP1, SKAP2, SLAMF7, SLC35C1, SLC3A2, SLC4A1, SLC9A5, SLPI, SMAD2, SMAD4, SMAD7, SMARCA2, SMARCA4,
SMPD3, SNAI2, SNCA, SNX17, SOCS1, SOCS3, SOD1, SORL1, SOX2, SOX4, SP1, SPATA13, SPDYA, SPEG, SPINT2, SPN, SPP1, SPRY4, SRC, SRGN, SRPX2, ST6GAL1, ST6GALNAC2, ST8SIA2, ST8SIA4,
STAB1, STAB2, STARD3, STAT3, STEAP4, STIM1, STK11, STMN1, STOX1, SVIL, SYK, SYP, TACSTD2, TAX1BP1, TBX21, TEK, TF, TFAP2A, TGFA, TGFB1, TGFB1I1, TGFB2, TGFB3, TGFBI, TGFBR1,
TGFBR2, TGM2, THBD, THBS1, THSD1, THY1, TIAM1, TIGIT, TIMP1, TIMP2, TIRAP, TJP1, TLN1, TLN2, TLR2, TLR3, TLR4, TLR5, TMBIM4, TMBIM6, TMEM204, TMEM8B, TMIGD2, TMPRSS4, TMSB4X,
TNC, TNF, TNFAIP3, TNFRSF10B, TNFRSF11B, TNFRSF1B, TNFRSF6B, TNFSF10, TNFSF11, TNFSF13B, TNFSF14, TNMD, TNPO1, TNS1, TNS2, TNS4, TP53, TP63, TRAP1, TRIP10, TRIP6, TRO, TRPM7, TRPV1, TRPV2,
TSPAN8, TWIST1, TWIST2, TXN, TXNIP, TYRO3, UCHL1, ULK1, UMOD, VAMP2, VAMP3, VASP, VAV1, VCAM1, VCAN, VCL, VEGFA, VHL, VIM, VKORC1, VMP1, VTN, VWF, WAS, WASF2,
WNT3A, WNT5A, WTIP, WWOX, XIAP, XRCC3, XRCC6, YWHAQ, YWHAZ, ZAP70, ZBTB16, ZDHHC21, ZEB1, ZEB2, ZFYVE21, ZG16B, ZNF367, ZNF804A, ZYX
